# columnar/cuboidal epithelial cell maturation (GO:0002069)

Organism: Mus musculus
Source: miEAA, GO Annotations indirect mature

microRNAs (13):
mmu-miR-129-5p mmu-miR-130b-3p mmu-miR-181a-5p mmu-miR-181b-5p mmu-miR-19b-3p mmu-miR-1a-3p mmu-miR-206-3p mmu-miR-222-3p mmu-miR-29b-2-5p mmu-miR-324-3p mmu-miR-425-5p mmu-miR-541-5p mmu-miR-7b-5p
